# calcium ion sequestering activity

Organism: Sus scrofa
Source: Gene Ontology annotations
Aspect: molecular function
Evidence codes: IBA biological aspect of ancestor; IEA electronic annotation

Binding to a calcium ion to prevent it from interacting with other partners or to inhibit its localization to the area of the cell or complex where it is active.

Genes annotated directly (2):
- CASQ1 (calsequestrin 1): enables, IBA
- CASQ2 (calsequestrin 2): enables, IBA; IEA

Identifier: GO:0140314
Parent terms: is a metal ion sequestering activity
